Organism: Homo sapiens
Source: Harmonizome dataset GeneRIF Biological Term Annotations
Set type: biological term
Association: gene-biological term associations from literature-supported statements describing functions of genes
Measurement: association by literature curation

Genes (27):
- AGO2 (argonaute RISC catalytic component 2)
- AHCY (adenosylhomocysteinase)
- APOA1 (apolipoprotein A1)
- APOL1 (apolipoprotein L1)
- CXCL8 (C-X-C motif chemokine ligand 8)
- DEFA1 (defensin alpha 1)
- EGF (epidermal growth factor)
- F2RL1 (F2R like trypsin receptor 1)
- FN1 (fibronectin 1)
- HPR (haptoglobin-related protein)
- IL4 (interleukin 4)
- MAPK1 (mitogen-activated protein kinase 1)
- MAPK3 (mitogen-activated protein kinase 3)
- MMP2 (matrix metallopeptidase 2)
- MMP9 (matrix metallopeptidase 9)
- MTOR (mechanistic target of rapamycin kinase)
- NFKB1 (nuclear factor kappa B subunit 1)
- NPPB (natriuretic peptide B)
- NTRK3 (neurotrophic receptor tyrosine kinase 3)
- PARG (poly(ADP-ribose) glycohydrolase)
- PARP1 (poly(ADP-ribose) polymerase 1)
- RELA (RELA proto-oncogene, NF-kB subunit)
- TLR2 (toll like receptor 2)
- TLR9 (toll like receptor 9)
- TNF (tumor necrosis factor)
- TNFRSF1A (TNF receptor superfamily member 1A)
- TNFRSF1B (TNF receptor superfamily member 1B)

Set: trypanosoma
